Disease: Epilepsy, Generalized
Species: Homo sapiens
Database: DisGeNET, curated associations
UMLS: C0014548
Class: Disease or Syndrome

Associated genes (6):
- SCN1A (sodium voltage-gated channel alpha subunit 1): score 0.50; CTD; 1 papers
- CACNA1H (calcium voltage-gated channel subunit alpha1 H): score 0.36; CLINGEN; 6 papers
- CHRNA7 (cholinergic receptor nicotinic alpha 7 subunit): score 0.32; CTD; 1 papers
- CACNB4 (calcium voltage-gated channel auxiliary subunit beta 4): score 0.30; CTD; 1 papers
- JRK (Jrk helix-turn-helix protein): score 0.30; CTD; 1 papers
- CLPB (ClpB family mitochondrial disaggregase): score 0.30; GENOMICS_ENGLAND; 1 papers
